Organism: Homo sapiens
Source: Harmonizome dataset DGIdb Drug Targets 2026
Set type: drug
Association: protein-drug associations by data aggregation and curation
Measurement: association by data aggregation

Genes (21):
SUMO1, TDP1, ALOX15B, KMT2A, WRN, RGS4, THRB, RECQL, POLH, APEX1, POLB, PLK1, FEN1, USP1, POLI, POLK, HSD17B10, MAPT, KDM4A, VDR, CYP1A2

Set: PROTOPORPHYRIN
Link: https://dgidb.org/results?searchType=drug&searchTerms=PROTOPORPHYRIN
